potassium ion transport
Xenopus laevis, Gene Ontology annotations

The directed movement of potassium ions (K+) into, out of or within a cell, or between cells, by means of some agent such as a transporter or pore.

Identifier: GO:0006813
Synonyms: cellular potassium ion transport
Parent terms: is a metal ion transport
Child terms with annotated genes: potassium ion transmembrane transport (36)
Aspect: biological process
Evidence codes: IEA electronic annotation; ISS sequence or structural similarity

Genes annotated directly (1):
- slc17a7.S (solute carrier family 17 (vesicular glutamate transporter), member 7 S homeolog): acts upstream of or within, ISS

Genes annotated directly: acts upstream of or within, IEA (109):
- atp12a.L (ATPase, H+/K+ transporting, nongastric, alpha polypeptide L homeolog)
- atp12a.S (ATPase, H+/K+ transporting, nongastric, alpha polypeptide S homeolog)
- atp1a1.L (ATPase Na+/K+ transporting subunit alpha 1 L homeolog)
- atp1a1.S (ATPase Na+/K+ transporting subunit alpha 1 S homeolog)
- atp1a2.L (ATPase, Na+/K+ transporting, alpha 2 polypeptide L homeolog)
- atp1a2.S (ATPase, Na+/K+ transporting, alpha 2 polypeptide S homeolog)
- atp1a3.L (ATPase, Na+/K+ transporting, alpha 3 polypeptide L homeolog)
- atp1a3.S (ATPase, Na+/K+ transporting, alpha 3 polypeptide S homeolog)
- atp1b1.L (ATPase Na+/K+ transporting subunit beta 1 L homeolog)
- atp1b1.S (ATPase Na+/K+ transporting subunit beta 1 S homeolog)
- atp1b2.L (ATPase, Na+/K+ transporting, beta 2 polypeptide L homeolog)
- atp1b2.S (ATPase, Na+/K+ transporting, beta 2 polypeptide S homeolog)
- atp1b3.L (ATPase Na+/K+ transporting subunit beta 3 L homeolog)
- atp1b3.S (ATPase Na+/K+ transporting subunit beta 3 S homeolog)
- atp1b4.L (ATPase, Na+/K+ transporting, beta 4 polypeptide L homeolog)
- atp4a.S (ATPase H+/K+ transporting subunit alpha S homeolog)
- atp4b.L (ATPase H+/K+ transporting subunit beta L homeolog)
- atp4b.S (ATPase H+/K+ transporting subunit beta S homeolog)
- cnga2.L (cyclic nucleotide gated channel alpha 2 L homeolog)
- cnga3.L (cyclic nucleotide gated channel alpha 3 L homeolog)
- kcna1.L (potassium channel, voltage gated shaker related subfamily A, member 1 L homeolog)
- kcna1.S (potassium channel, voltage gated shaker related subfamily A, member 1 S homeolog)
- kcna10.L (potassium channel, voltage gated shaker related subfamily A, member 10 L homeolog)
- kcna10.S (potassium channel, voltage gated shaker related subfamily A, member 10 S homeolog)
- kcna2.L (potassium channel, voltage gated shaker related subfamily A, member 2 L homeolog)
- kcna2.S (potassium channel, voltage gated shaker related subfamily A, member 2 S homeolog)
- kcna3.L (potassium channel, voltage gated shaker related subfamily A, member 3 L homeolog)
- kcna3.S (potassium channel, voltage gated shaker related subfamily A, member 3 S homeolog)
- kcna4.S (potassium voltage-gated channel subfamily A member 4 S homeolog)
- kcna5.L (potassium channel, voltage gated shaker related subfamily A, member 5 L homeolog)
- kcna6.L (potassium channel, voltage gated shaker related subfamily A, member 6 L homeolog)
- kcna6.S (potassium channel, voltage gated shaker related subfamily A, member 6 S homeolog)
- kcna7.L (potassium channel, voltage gated shaker related subfamily A, member 7 L homeolog)
- kcna7.S (potassium channel, voltage gated shaker related subfamily A, member 7 S homeolog)
- kcnab1.L (potassium channel, voltage gated subfamily A regulatory beta subunit 1 L homeolog)
- kcnab1.S (potassium channel, voltage gated subfamily A regulatory beta subunit 1 S homeolog)
- kcnab2.L (potassium channel, voltage gated subfamily A regulatory beta subunit 2 L homeolog)
- kcnab2.S (potassium channel, voltage gated subfamily A regulatory beta subunit 2 S homeolog)
- kcnab3.L (potassium channel, voltage gated subfamily A regulatory beta subunit 3 L homeolog)
- kcnab3.S (potassium channel, voltage gated subfamily A regulatory beta subunit 3 S homeolog)
- kcnb1.S (potassium channel, voltage gated Shab related subfamily B, member 1 S homeolog)
- kcnb2.S (potassium channel, voltage gated Shab related subfamily B, member 2 S homeolog)
- kcnc1.S (potassium channel, voltage gated Shaw related subfamily C, member 1 S homeolog)
- kcnc2.S (potassium channel, voltage gated Shaw related subfamily C, member 2 S homeolog)
- kcnc3.L (potassium channel, voltage gated Shaw related subfamily C, member 3 L homeolog)
- kcnd1.S (potassium channel, voltage gated Shal related subfamily D, member 1 S homeolog)
- kcnd3.L (potassium channel, voltage gated Shal related subfamily D, member 3 L homeolog)
- kcnd3.S (potassium channel, voltage gated Shal related subfamily D, member 3 S homeolog)
- kcne2.L (potassium channel, voltage gated subfamily E regulatory beta subunit 2 L homeolog)
- kcnf1.L (potassium channel, voltage gated modifier subfamily F, member 1 L homeolog)
- kcnf1.S (potassium channel, voltage gated modifier subfamily F, member 1 S homeolog)
- kcng2.L (potassium channel, voltage gated modifier subfamily G, member 2 L homeolog)
- kcng2.S (potassium channel, voltage gated modifier subfamily G, member 2 S homeolog)
- kcng3.L (potassium channel, voltage gated modifier subfamily G, member 3 L homeolog)
- kcng3.S (potassium channel, voltage gated modifier subfamily G, member 3 S homeolog)
- kcng4.L (potassium channel, voltage gated modifier subfamily G, member 4 L homeolog)
- kcng4.S (potassium channel, voltage gated modifier subfamily G, member 4 S homeolog)
- kcnh3.L (potassium channel, voltage gated eag related subfamily H, member 3 L homeolog)
- kcnh4.L (potassium channel, voltage gated eag related subfamily H, member 4 L homeolog)
- kcnh5.L (potassium voltage-gated channel subfamily H member 5 L homeolog)
- kcnh5.S (potassium voltage-gated channel subfamily H member 5 S homeolog)
- kcnh6.S (potassium channel, voltage gated eag related subfamily H, member 6 S homeolog)
- kcnj1.L (potassium inwardly rectifying channel subfamily J member 1 L homeolog)
- kcnj1.S (potassium inwardly rectifying channel subfamily J member 1 S homeolog)
- kcnj10.L (potassium inwardly rectifying channel subfamily J member 10 L homeolog)
- kcnj10.S (potassium inwardly rectifying channel subfamily J member 10 S homeolog)
- kcnj11.L (potassium inwardly rectifying channel subfamily J member 11 L homeolog)
- kcnj11.S (potassium inwardly rectifying channel subfamily J member 11 S homeolog)
- kcnj12.L (potassium inwardly rectifying channel subfamily J member 12 L homeolog)
- kcnj12.S (potassium inwardly rectifying channel subfamily J member 12 S homeolog)
- kcnj13.S (potassium inwardly rectifying channel subfamily J member 13 S homeolog)
- kcnj14.L (potassium inwardly rectifying channel subfamily J member 14 L homeolog)
- kcnj14.S (potassium inwardly rectifying channel subfamily J member 14 S homeolog)
- kcnj15.L (potassium inwardly rectifying channel subfamily J member 15 L homeolog)
- kcnj15.S (potassium inwardly rectifying channel subfamily J member 15 S homeolog)
- kcnj16.L (potassium inwardly rectifying channel subfamily J member 16 L homeolog)
- kcnj16.S (potassium inwardly rectifying channel subfamily J member 16 S homeolog)
- kcnj2.L (potassium inwardly rectifying channel subfamily J member 2 L homeolog)
- kcnj2.S (potassium inwardly rectifying channel subfamily J member 2 S homeolog)
- kcnj21.L (potassium inwardly rectifying channel subfamily J member 21 L homeolog)
- kcnj21.S (potassium inwardly rectifying channel subfamily J member 21 S homeolog)
- kcnj22.L (potassium inwardly rectifying channel subfamily J member 22 L homeolog)
- kcnj3.S (potassium inwardly rectifying channel subfamily J member 3 S homeolog)
- kcnj5.L (potassium inwardly rectifying channel subfamily J member 5 L homeolog)
- kcnj5.S (potassium inwardly rectifying channel subfamily J member 5 S homeolog)
- kcnj8.L (potassium inwardly rectifying channel subfamily J member 8 L homeolog)
- kcnj8.S (potassium inwardly rectifying channel subfamily J member 8 S homeolog)
- kcnj9.L (potassium inwardly rectifying channel subfamily J member 9 L homeolog)
- kcnma1.L (potassium calcium-activated channel subfamily M alpha 1 L homeolog)
- kcnmb1.L (potassium channel subfamily M regulatory beta subunit 1 L homeolog)
- kcnmb1.S (potassium channel subfamily M regulatory beta subunit 1 S homeolog)
- kcnmb3.L (potassium channel subfamily M regulatory beta subunit 3 L homeolog)
- kcnmb3.S (potassium channel subfamily M regulatory beta subunit 3 S homeolog)
- kcnmb4.L (potassium channel subfamily M regulatory beta subunit 4 L homeolog)
- kcnmb4.S (potassium channel subfamily M regulatory beta subunit 4 S homeolog)
- kcnn1.S (potassium channel, calcium activated intermediate/small conductance subfamily N alpha, member 1 S homeolog)
- kcnn2.L (potassium channel, calcium activated intermediate/small conductance subfamily N alpha, member 2 L homeolog)
- kcnn2.S (potassium channel, calcium activated intermediate/small conductance subfamily N alpha, member 2 S homeolog)
- kcnn3.L (potassium calcium-activated channel subfamily N member 3 L homeolog)
- kcnn3.S (potassium calcium-activated channel subfamily N member 3 S homeolog)
- kcnn4.L (potassium channel, calcium activated intermediate/small conductance subfamily N alpha, member 4 L homeolog)
- kcnq1.L (potassium channel, voltage gated KQT-like subfamily Q, member 1 L homeolog)
- kcnq1.S (potassium channel, voltage gated KQT-like subfamily Q, member 1 S homeolog)
- kcnq2.L (potassium channel, voltage gated KQT-like subfamily Q, member 2 L homeolog)
- kcnq4.S (potassium channel, voltage gated KQT-like subfamily Q, member 4 S homeolog)
- kcns1.L (potassium voltage-gated channel, modifier subfamily S, member 1 L homeolog)
- kcns3.S (potassium voltage-gated channel, modifier subfamily S, member 3 S homeolog)
- kcnv1.L (potassium channel, voltage gated modifier subfamily V, member 1 L homeolog)
- kcnv2.L (potassium channel, voltage gated modifier subfamily V, member 2 L homeolog)

Further genes annotated to more specific terms (25):
tmem38a.S, lrtm2.S, lrrc52.L, kcnk6.S, kcnk6.L, tmem38a.L, kcnk9.L, kcnk15.L, kcnk16.L, kcnk7.L, kcnk10.S, kcnk15.S, lrrc52.S, tmem38b.S, kcnk13.S, kcnk13.L, lrrc38.L, kcnk10.L, kcnk1.S, slc9d1.L, kcnk1.L, kcnk2.L, tmem38b.L, kcnk5.S, kcnk2.S
